ZNF620 (zinc finger protein 620)
Homo sapiens, ChEA3 tissue library, lung

Content: genes co-expressed with the factor in samples of this tissue

Co-expressed genes (300):
AC073065.3, ZNF233, MCF2L2, DFFB, SYT5, TAF1L, FBXO24, CYP27C1, SFXN2, DLEU1, SLC22A20P, POLN, DFFA, GABRG3, TRPV3, TPTE2P2, ZNF37A, FAM221A, FRRS1L, NIBAN3, C5AR2, ZNF850, CCDC90B, HAMP, GTF2IP7,
ZNF829, AC008565.1, ACBD7, CCDC27, SLC35D4, TMEM236, GPR82, INO80C, CTD-2521M24.4, TRUB2, SPRYD4, ZNF200, TRIM73, PDE6A, EFCAB11, C12orf60, NIM1K, ZNF383, HERC2P5, TSLIG3C, ZNF8, HERC2P8, RPS6KA5, MTFMT, KIAA2012,
ALG11, ZNF568, RP11-307A17.2, SKINT1L, ZNF713, XPNPEP3, LYRM4, NPY6RP, ZNF726, GABPB2, ZNF788P, IRAK1BP1, CCDC150, PPP5D1P, KCNG4, ARMC10, HYKK, TBC1D32, ISLR2, RBM28, ZNF445, ETFB, CFAP97D1, ETFBKMT, KIR3DX1,
SMYD4, SLC35E3, STRC, C17orf75, RAD51D, PKD1L2, ZNF793, GFOD2, CYB5R5, ZNF556, MGAT4C, CACNG8, RIMS2, CRYZL1, CRYBB2P1, NKAP, TSSC2, RP1L1, RP11-226E21.4, ZKSCAN3, GNRHR2, ZDHHC24, TMC2, ZNF665, CA5B,
ZNF843, EYS, ZNF7, C4orf36, RASGRP3, METTL8, XKR9, RP11-402K9.1, MORN3, ZNF773, L2HGDH, GSG1, IGHVII-30-43, TYRO3, SLC4A8, GALR1, PCDHA4, CFAP54, LRRTM4, BCAS4, CMSS1, RP11-44F14.1, TCF23, RP11-74M13.4, ACSM2B,
RP5-1000K24.2, ZNF225, GRM7, PTGR2, ASB3, ACOT11, SLC13A5, ACSM2A, MED9, GRIN2B, GLIPR1L2, GYG2P1, ZBTB8B, RP11-153M7.3, ZNF674, MTO1, OR4A14P, ZNF519, MYLK3, XKR4, UNC80, RP1-76C18.1, C2orf81, LDHAL6CP, RP11-192H23.4,
CTD-2554C21.2, UGT8, DPY19L2P2, NPAP1, CCDC122, STAG3L3, ZNF426, RP11-10O17.1, SLC2A5, ZNF765, C15orf40, CFAP92, ZNF667, RP11-308D16.2, LINC02210, ABRAXAS1, AC008072.1, OPA3, SMIM8, RP11-286N22.8, GADL1, ZNF785, A1BG, FOXD4L5, TMEM192,
LYRM7, RP11-526A4.1, METTL2B, RDH16, KLHL33, KCNB1, UTS2B, C2CD3, ZNF714, GEMIN6, EIF4E, WTIP, HTN1, CCDC125, TCEANC2, PLEKHD1, SLC28A2, CT476828.20, TAF8, HINFP, STOML1, MTRFR, REXO1L1P, SLC14A2, TMEM182,
IGFL4, CA5A, CATSPERG, FBXW12, MS4A4E, WDR97, BBS5, ANKLE1, ORC4, NOS2P3, SPC25, C4BPB, ZNF385C, AL023806.1, AC004813.1, DNTTIP2, CIAO3, USP6, POTEI, RGMA, CTC-281F24.3, TMEM212, LRTM3, ZNF766, LCLAT1,
METTL21A, NQO2, SNX22, ZC3H11D, EFCAB3, OPHN1, EPPIN, SHC4, PGM5P2, NANOG, RPS4XP5, ASB18, ZNF396, CCDC169, TMEM191C, NEGR1, FER1L5, SLCO1A2, CFAP69, POTEC, ZNF670-ZNF695, FGF13, CES3, SCIMP, CYSLTR1,
STK33, PMCHL1, HHLA1, CTD-2026D20.3, CFAP74, NXNL2, SLC27A5, TCAF2, ANKRD20A3P, REDIC1, PINLYP, GSTO2, IZUMO1, MYT1L, ZNF527, UNC13C, MMS22L, ZNF626, HRH4, SLC22A25, FBXO40, LINC02898, CECR7, SERPINA10, ANKRD30BP2,
RP11-536C10.3, TIMM23B, OPRM1, ATCAY, ANKRD20A8P, OR7D2, SLITRK5, NME7, SULT1B1, ZNF814, GHR, KIF6, PARP15, RP11-111M22.2, SMG1P7, SLC38A9, ZNF99, PACRGL, CYB5R4, FAM111B, BLOC1S6, PDP2, TECRL, CSMD3, ZNF471
